Organism: Drosophila melanogaster
Source: FlyEnrichr library GO Biological Process 2018
Set type: genes annotated to a Gene Ontology biological process

Genes (32):
- Bap60 (Brahma associated protein 60kD)
- brat (brain tumor)
- brm (brahma)
- CG5214 (uncharacterized protein)
- COX4 (Cytochrome c oxidase subunit 4)
- COX5A (Cytochrome c oxidase subunit 5A)
- COX7C (Cytochrome c oxidase subunit 7C)
- Ctr9 (Ctr9)
- EcR (Ecdysone receptor)
- erm (earmuff)
- Etfb (Electron transfer flavoprotein beta subunit)
- HDAC3 (Histone deacetylase 3)
- kto (kohtalo)
- l(2)gl (lethal (2) giant larvae)
- MAGE (MAGE)
- MED10 (Mediator complex subunit 10)
- MED11 (Mediator complex subunit 11)
- MED22 (Mediator complex subunit 22)
- MED27 (Mediator complex subunit 27)
- MED31 (Mediator complex subunit 31)
- MED4 (Mediator complex subunit 4)
- MED6 (Mediator complex subunit 6)
- MED9 (Mediator complex subunit 9)
- mor (moira)
- mts (microtubule star)
- numb (numb)
- osa (osa)
- polo (polo)
- pros (prospero)
- Snr1 (Snf5-related 1)
- tws (twins)
- UQCR-14 (Ubiquinol-cytochrome c reductase 14 kDa subunit)

Gene list: negative regulation of neuroblast proliferation (GO:0007406)
